Organism: Homo sapiens
Source: miEAA, GO Annotations indirect mature

microRNAs (2):
- hsa-miR-335-5p
- hsa-miR-421

microRNA set: exocrine system development (GO:0035272)
